# sporocarp development involved in sexual reproduction

Organism: Aspergillus nidulans FGSC A4
Source: Gene Ontology annotations
Aspect: biological process
Evidence codes: IMP mutant phenotype

The process whose specific outcome is the progression of a fruiting body organ over time, from its formation to the mature structure. The fruiting body is a spore bearing structure. In fungi, the sporocarp (also known as fruiting body) is a multicellular structure on which spore-producing structures, such as basidia or asci, are borne. The fruiting body is part of the sexual phase of a fungal life cycle, with the rest of the life cycle being characterized by vegetative mycelial growth. The sporocarp of a basidiomycete is known as a basidiocarp, while the fruiting body of an ascomycete is known as an ascocarp. A significant range of different shapes and morphologies is found in both basidiocarps and ascocarps; these features play an important role in the identification and taxonomy of fungi.

Genes annotated directly (20):
- preA (protein preA): acts upstream of or within, IMP PMID:15341643
- fadA: acts upstream of or within, IMP PMID:10523303
- ANIA_05457 (protein noxA): acts upstream of or within, IMP PMID:14622412
- gpgA (protein gpgA): acts upstream of or within, IMP PMID:15944346
- AN0641: acts upstream of or within, IMP PMID:23480775
- ste7 (protein ste7): acts upstream of or within, IMP PMID:22829779
- ANIA_00082 (protein phnA): acts upstream of or within, IMP PMID:16467480
- candA-C: acts upstream of or within, IMP PMID:21119001
- ANIA_07252 (adaptor protein STE50): acts upstream of or within, IMP PMID:22829779
- ANIA_01222 (S-adenosylmethionine synthetase sasA): acts upstream of or within, IMP PMID:22561085
- steA (sexual development transcription factor SteA): acts upstream of or within, IMP PMID:10792717; IMP PMID:22829779 | involved in, IMP PMID:10792717
- pyrG (orotidine-5'-phosphate decarboxylase pyrG): acts upstream of or within, IMP PMID:23633078
- phoB (protein pho80): acts upstream of or within, IMP PMID:15247298
- sfaD (G protein subunit beta): acts upstream of or within, IMP PMID:10523303
- mpkB (mitogen-activated serine/threonine-protein kinase mpkB): acts upstream of or within, IMP PMID:21717328; IMP PMID:22829779
- fphA (protein fphA): acts upstream of or within, IMP PMID:16243030
- ANIA_02269 (protein steC): acts upstream of or within, IMP PMID:22829779
- ANIA_06866 (chorismate mutase ARO7): acts upstream of or within, IMP PMID:12589442
- ANIA_08261 (cyclin-dependent serine/threonine-protein kinase phoA): acts upstream of or within, IMP PMID:9670015
- candA-N: acts upstream of or within, IMP PMID:21119001

Further genes annotated to more specific terms (17):
- rcoA (protein rcoA)
- dop1
- csnG
- choC
- ANIA_00387 (deoxyribodipyrimidine photo-lyase PHR1)
- csnC
- ANIA_03634 (anthranilate phosphoribosyltransferase)
- ANIA_02330 (protein lsdA)
- flbD (protein flbD)
- csnE (protein csnE)
- csnA
- csnF
- trpB (tryptophan synthase TRP5)
- ANIA_01848 (protein nosA)
- cpcB (guanine nucleotide-binding protein subunit beta)
- csnB
- trpE (anthranilate synthase TRP2)

Identifier: GO:0000909
Parent terms: is a sporocarp development; part of sexual reproduction
Child terms with annotated genes: cleistothecium development (19)
